Organism: Aspergillus nidulans FGSC A4
Source: Gene Ontology annotations
Aspect: biological process
Evidence codes: IBA biological aspect of ancestor

Genes annotated directly (2):
- ANIA_02160: involved in, IBA
- ANIA_06553 (uncharacterized protein): involved in, IBA

GO term: maintenance of mitotic sister chromatid cohesion
The process in which the association between sister chromatids of a replicated chromosome is maintained as chromosomes condense, attach to the spindle in a bipolar orientation, and congress to the metaphase plate during a mitotic cell cycle.
Identifier: GO:0034088
Parent terms: is a maintenance of sister chromatid cohesion; part of mitotic sister chromatid cohesion
